Gene set: Human papillomavirus type 106 E1 protein
Species: Homo sapiens
Database: Enrichr library Virus-Host PPI P-HIPSTer 2020
Set type: human proteins that interact, or are predicted to interact, with a virus or viral protein
Resource: http://phipster.org/

Genes (18):
- CTNNB1 (catenin beta 1)
- SQSTM1 (sequestosome 1)
- TAP2 (transporter 2, ATP binding cassette subfamily B member)
- SRC (SRC proto-oncogene, non-receptor tyrosine kinase)
- ELAVL1 (ELAV like RNA binding protein 1)
- ATM (ATM serine/threonine kinase)
- TK1 (thymidine kinase 1)
- ESR1 (estrogen receptor 1)
- MDM2 (MDM2 proto-oncogene)
- BRCA1 (BRCA1 DNA repair associated)
- VCP (valosin containing protein)
- VCAM1 (vascular cell adhesion molecule 1)
- TERF1 (telomeric repeat binding factor 1)
- STAT3 (signal transducer and activator of transcription 3)
- TERF2 (telomeric repeat binding factor 2)
- GRB2 (growth factor receptor bound protein 2)
- STAT1 (signal transducer and activator of transcription 1)
- NPM1 (nucleophosmin 1)
